Organism: Homo sapiens
Source: miEAA, miRWalk GO mature

microRNAs (10):
hsa-miR-378a-3p hsa-miR-708-5p hsa-miR-193a-3p hsa-miR-98-5p hsa-miR-30a-5p hsa-miR-877-3p hsa-miR-1-3p hsa-miR-195-5p hsa-miR-26b-5p hsa-miR-373-3p

microRNA set: GO0006398 histone mrna 3 end processing
